Organism: Mus musculus
Source: miEAA, miRPathDB GO Biological process mature

microRNAs (5):
- mmu-miR-142a-5p
- mmu-miR-186-5p
- mmu-miR-1932
- mmu-miR-3078-5p
- mmu-miR-450a-5p

microRNA set: regulation of mitotic cell cycle
